Relations of Homo sapiens GNA13 in curated interaction databases, through Pathway Commons

GNA13 interacts with AARSD1 (IntAct/BioGRID) [PMID 25036637, 33961781]; AHCY (IntAct) [PMID 28877994]; AHR (BioGRID) [PMID 19390533]; AIP (BioGRID) [PMID 19390533]; AKAP3 (BioGRID/HPRD) [PMID 11696326]; ANLN (BioGRID) [PMID 31586073, 33961781]; ARHGEF1 (BIND/IntAct/BioGRID/HPRD) [PMID 9641916, 12016230, 12681510, 14634662, 15735747, 20300064]; ARHGEF11 (BioGRID/HPRD) [PMID 10026210, 12016230, 32203420]; ARHGEF12 (BioGRID/HPRD) [PMID 11094164, 12016230, 12515866, 32203420]; ARHGEF28 (BioGRID) [PMID 17595347]; ATG9A (BioGRID) [PMID 33961781]; CA14 (BioGRID) [PMID 33961781]; CACNG4 (BioGRID) [PMID 33961781]; CACYBP (IntAct) [PMID 25036637]; CCDC8 (BioGRID) [PMID 24711643]; CCR1 (BioGRID) [PMID 26186194]; CD177 (IntAct) [PMID 21193407]; CD81 (IntAct/BioGRID) [PMID 30024968, 32900848]; CDC73 (BioGRID) [PMID 27462432]; CDH1 (BioGRID/HPRD) [PMID 11136230]; CDH2 (BioGRID/HPRD) [PMID 11136230]; CFTR (IntAct) [PMID 36012204]; CLDND1 (BioGRID) [PMID 33961781]; CMIP (BioGRID) [PMID 33961781]; CTNNB1 (HPRD) [PMID 11136230].
GNA13 interacts with CTTN (IntAct/BioGRID) [PMID 28877994, 35831314]; CUL7 (BioGRID) [PMID 24711643]; CXCR4 (IntAct/BioGRID/HPRD) [PMID 11994484, 23773523]; CXCR5 (IntAct/BioGRID) [PMID 23773523]; CYP2S1 (IntAct/BioGRID) [PMID 28514442]; DRD5 (BioGRID/HPRD) [PMID 12623966]; DUSP22 (IntAct/BioGRID) [PMID 28514442]; DUSP3 (BioGRID) [PMID 33961781]; EBLN2 (BioGRID) [PMID 33961781]; EDNRB (HPRD) [PMID 12135322]; EFNA5 (BioGRID) [PMID 33961781]; ELAVL1 (BioGRID) [PMID 19322201]; EPHA4 (BioGRID) [PMID 33961781]; ESR2 (BioGRID) [PMID 29509190]; F2R (IntAct/BioGRID/HPRD) [PMID 8290554, 10922491, 23773523]; FANCE (IntAct/BioGRID) [PMID 28514442]; FBXO32 (BioGRID) [PMID 33462405]; FYTTD1 (BioGRID) [PMID 26186194]; GIMAP4 (BioGRID) [PMID 33961781]; GLI1 (BioGRID) [PMID 26603838]; GNA11 (HPRD) [PMID 8552586]; GNA12 (BioGRID/HPRD) [PMID 8552586, 10026210, 33961781]; GNAI1 (BioGRID/HPRD) [PMID 8552586, 26186194]; GNAI2 (HPRD) [PMID 8552586]; GNAI3 (HPRD) [PMID 8552586].
GNA13 interacts with GNAO1 (HPRD) [PMID 8552586]; GNAQ (HPRD) [PMID 8552586]; GNAS (HPRD) [PMID 8552586]; GNB1 (BioGRID) [PMID 35271311]; GNB2 (BioGRID) [PMID 33961781]; GNB4 (BioGRID) [PMID 33961781]; GNG10 (BioGRID) [PMID 33961781]; GNG12 (BioGRID) [PMID 33961781]; GNG2 (BioGRID) [PMID 12399457, 33961781]; GNG3 (IntAct/BioGRID) [PMID 28514442, 33961781]; GNG4 (IntAct/BioGRID) [PMID 28514442, 33961781]; GNG5 (BioGRID) [PMID 33961781]; GNG8 (BioGRID) [PMID 33961781]; GNGT1 (BioGRID) [PMID 33961781]; GPR17 (HPRD) [PMID 9092554]; GPR35 (BioGRID) [PMID 33961781]; HDAC6 (BioGRID) [PMID 35676659]; HERC2 (BioGRID) [PMID 25476789]; HOXB5 (BioGRID) [PMID 26186194]; HSPA8 (BioGRID) [PMID 33961781]; ISOC1 (BioGRID) [PMID 33961781]; KIF14 (BioGRID) [PMID 31586073]; KRAS (BioGRID) [PMID 34079125]; KRTCAP2 (BioGRID) [PMID 33961781]; LRRK2 (BioGRID) [PMID 20876399].
GNA13 interacts with MAP3K5 (BioGRID) [PMID 17595347]; MAPK8IP1 (BioGRID) [PMID 33961781]; MAPT (IntAct) [PMID 35063084]; MCF2 (BioGRID/HPRD) [PMID 11062019]; METTL14 (BioGRID) [PMID 36597993]; MINDY2 (BioGRID) [PMID 26186194]; MRPS18C (BioGRID) [PMID 33961781]; MTNR1A (HPRD) [PMID 10598579]; MUS81 (BioGRID) [PMID 33961781]; NAPA (IntAct) [PMID 28877994]; NAPG (IntAct) [PMID 28877994]; NTRK1 (BioGRID) [PMID 25921289]; OTUD3 (BioGRID) [PMID 33961781]; PACC1 (IntAct/BioGRID) [PMID 28514442]; PEX1 (BioGRID) [PMID 33961781]; PHF19 (BioGRID) [PMID 26186194]; PHGDH (IntAct) [PMID 28877994]; PLEKHA4 (BioGRID) [PMID 31091453]; PLEKHA7 (IntAct) [PMID 28877994]; PLEKHG4B (IntAct) [PMID 32203420]; POLG2 (BioGRID) [PMID 33961781]; PPP5C (BIND/BioGRID/HPRD) [PMID 12176367, 15735747]; PRKACA (BioGRID/HPRD) [PMID 11696326, 12399457]; PRKAR2A (BioGRID/HPRD) [PMID 11696326]; PRKCB (BioGRID/HPRD) [PMID 8824244].
GNA13 interacts with PRKCD (BioGRID/HPRD) [PMID 8824244]; PRKCE (BioGRID/HPRD) [PMID 8824244]; PRKN (BioGRID) [PMID 35256949, 35509820]; PTGES3L-AARSD1 (IntAct/BioGRID) [PMID 25036637, 33961781]; PTK2B (BioGRID/HPRD) [PMID 10821841]; PVR (IntAct/BioGRID) [PMID 28514442]; RAC3 (BioGRID) [PMID 31871319]; RAMAC (BioGRID) [PMID 33961781]; RAP1GDS1 (BioGRID) [PMID 33961781]; RD3 (BioGRID) [PMID 26186194]; RDX (BioGRID/HPRD) [PMID 10816569]; RGS16 (BioGRID/HPRD) [PMID 14634662]; RHOA (BioGRID) [PMID 31871319, 33961781]; RHOB (BioGRID) [PMID 31871319]; RHOC (BioGRID) [PMID 31871319]; RHOU (BioGRID) [PMID 31871319]; RIC8A (BioGRID/HPRD) [PMID 12509430, 33961781]; RNF144A (BioGRID) [PMID 29212245]; RPN1 (IntAct) [PMID 28877994]; RPRD1B (IntAct) [PMID 28877994]; RPSA (IntAct) [PMID 28877994]; RRBP1 (IntAct) [PMID 28877994]; RSPRY1 (IntAct) [PMID 28877994]; S1PR1 (IntAct/BioGRID) [PMID 28514442]; S1PR2 (HPRD) [PMID 10488065].
GNA13 interacts with S1PR3 (HPRD) [PMID 10488065]; S1PR4 (HPRD) [PMID 12767884]; SAFB (IntAct) [PMID 28877994]; SDC4 (IntAct) [PMID 28877994]; SEC13 (IntAct) [PMID 28877994]; SEC23A (IntAct) [PMID 28877994]; SEC23B (IntAct) [PMID 28877994]; SEC24C (IntAct) [PMID 28877994]; SEH1L (IntAct) [PMID 28877994]; SEMA7A (IntAct) [PMID 28877994]; SEPHS1 (IntAct) [PMID 28877994]; SEPTIN2 (IntAct) [PMID 28877994]; SEPTIN7 (IntAct) [PMID 28877994]; SERPINH1 (IntAct) [PMID 28877994]; SET (IntAct) [PMID 28877994]; SETD1A (IntAct) [PMID 28877994]; SF1 (IntAct) [PMID 28877994]; SFPQ (IntAct) [PMID 28877994]; SGF29 (IntAct) [PMID 28877994]; SGTA (IntAct) [PMID 28877994]; SH3GL1 (IntAct) [PMID 28877994]; SH3KBP1 (IntAct) [PMID 28877994]; SHKBP1 (IntAct) [PMID 28877994]; SIPA1L3 (IntAct) [PMID 28877994]; SLBP (IntAct) [PMID 28877994].
GNA13 interacts with SLC16A1 (BioGRID) [PMID 35271311]; SLC25A41 (IntAct/BioGRID) [PMID 26186194, 28514442, 33961781]; SMC3 (BioGRID) [PMID 33961781]; SMN1 (IntAct) [PMID 28877994]; SMN2 (IntAct) [PMID 28877994]; SMTN (IntAct) [PMID 28877994]; SNRNP70 (IntAct) [PMID 28877994]; SNW1 (IntAct) [PMID 28877994]; SNX9 (IntAct) [PMID 28877994]; SORBS1 (IntAct) [PMID 28877994]; SORBS2 (IntAct) [PMID 28877994]; SPINT1 (IntAct) [PMID 28877994]; SPSB3 (BioGRID) [PMID 33961781]; SPTAN1 (IntAct) [PMID 28877994]; SPTBN1 (IntAct) [PMID 28877994]; SQSTM1 (IntAct) [PMID 28877994]; SRC (IntAct) [PMID 28877994]; SRRM2 (IntAct) [PMID 28877994]; SRRT (IntAct) [PMID 28877994]; SSR1 (IntAct) [PMID 28877994]; STOML2 (IntAct) [PMID 28877994]; STON2 (IntAct) [PMID 28877994]; STX8 (BioGRID) [PMID 33961781]; SUGT1 (IntAct/BioGRID) [PMID 25036637, 33961781]; SYNCRIP (BioGRID) [PMID 33961781].
GNA13 interacts with TAS2R7 (BioGRID) [PMID 26186194]; TBXA2R (BioGRID/HPRD) [PMID 8290554, 10318854, 10488151, 12399457, 15782186]; TEX29 (BioGRID) [PMID 33961781]; TFCP2 (BioGRID) [PMID 31501420]; TGFBR1 (BIND/HPRD) [PMID 15761153]; TIPARP (BioGRID) [PMID 35439318]; TMEM185A (IntAct/BioGRID) [PMID 26186194, 28514442]; TOLLIP (BioGRID) [PMID 33545068]; TRIM25 (BioGRID) [PMID 29117863]; TRIM67 (BioGRID) [PMID 36215168]; TRMO (BioGRID) [PMID 33961781]; TSHR (HPRD) [PMID 8552586, 9099903, 17891229]; USP3 (IntAct/BioGRID) [PMID 19615732]; UTRN (BioGRID) [PMID 33961781]; UXS1 (BioGRID) [PMID 33961781]; WDR36 (BioGRID) [PMID 33961781]; YAP1 (BioGRID) [PMID 31501420]; ZRANB1 (BioGRID) [PMID 35944360].
GNA13 is in a complex with AKT1 (CORUM) [PMID 15339924]; CTTN (CORUM) [PMID 15339924]; HAX1 (CORUM) [PMID 15339924].